JNK-9L
Homo sapiens, KEA3, KinomeScan library

Content: kinases bound by a drug in KINOMEscan assays

Kinases bound (145):
- STK11 (serine/threonine kinase 11)
- MP2K3
- MAP3K20 (mitogen-activated protein kinase kinase kinase 20)
- ACVR2B (activin A receptor type 2B)
- CAMK2B (calcium/calmodulin dependent protein kinase II beta)
- MAP4K5 (mitogen-activated protein kinase kinase kinase kinase 5)
- ROCK2 (Rho associated coiled-coil containing protein kinase 2)
- NEK3 (NIMA related kinase 3)
- M3K2
- CLK1 (CDC like kinase 1)
- CLK4 (CDC like kinase 4)
- IRAK3 (interleukin 1 receptor associated kinase 3)
- SRC (SRC proto-oncogene, non-receptor tyrosine kinase)
- RPS6KA1 (ribosomal protein S6 kinase A1)
- NEK7 (NIMA related kinase 7)
- HUNK (hormonally up-regulated Neu-associated kinase)
- CDK4 (cyclin dependent kinase 4)
- MK09
- KIT (KIT proto-oncogene, receptor tyrosine kinase)
- MAPK15 (mitogen-activated protein kinase 15)
- SIK2 (salt inducible kinase 2)
- ROS1 (ROS proto-oncogene 1, receptor tyrosine kinase)
- CDK18 (cyclin dependent kinase 18)
- PFCDPK1
- PIK3CG (phosphatidylinositol-4,5-bisphosphate 3-kinase catalytic subunit gamma)
- PIP4K2B (phosphatidylinositol-5-phosphate 4-kinase type 2 beta)
- CSNK2A2 (casein kinase 2 alpha 2)
- ABL1 (ABL proto-oncogene 1, non-receptor tyrosine kinase)
- CSF1R (colony stimulating factor 1 receptor)
- SRPK2 (SRSF protein kinase 2)
- CDKL5 (cyclin dependent kinase like 5)
- LCK (LCK proto-oncogene, Src family tyrosine kinase)
- CIT (citron rho-interacting serine/threonine kinase)
- GSK3B (glycogen synthase kinase 3 beta)
- MAP3K11 (mitogen-activated protein kinase kinase kinase 11)
- TLK1 (tousled like kinase 1)
- MAK (male germ cell associated kinase)
- PLK4 (polo like kinase 4)
- RIOK2 (RIO kinase 2)
- MAP3K19 (mitogen-activated protein kinase kinase kinase 19)
- KCC2D
- MET (MET proto-oncogene, receptor tyrosine kinase)
- CSNK2A1 (casein kinase 2 alpha 1)
- IKBKB (inhibitor of nuclear factor kappa B kinase subunit beta)
- GSK3A (glycogen synthase kinase 3 alpha)
- CAMK2A (calcium/calmodulin dependent protein kinase II alpha)
- SLK (STE20 like kinase)
- M4K1
- CDK3 (cyclin dependent kinase 3)
- MINK1 (misshapen like kinase 1)
- ERK3
- DYRK2 (dual specificity tyrosine phosphorylation regulated kinase 2)
- CAMK2G (calcium/calmodulin dependent protein kinase II gamma)
- M4K3
- COQ8B (coenzyme Q8B)
- STK16 (serine/threonine kinase 16)
- DYRK1B (dual specificity tyrosine phosphorylation regulated kinase 1B)
- SYK (spleen associated tyrosine kinase)
- PAK5 (p21 (RAC1) activated kinase 5)
- CDKL1 (cyclin dependent kinase like 1)
- PI42C
- CAMK1G (calcium/calmodulin dependent protein kinase IG)
- EPHB6 (EPH receptor B6)
- AXL (AXL receptor tyrosine kinase)
- IRAK1 (interleukin 1 receptor associated kinase 1)
- MP2K6
- PKNB
- TYK2 (tyrosine kinase 2)
- KKCC1
- ACVR2A (activin A receptor type 2A)
- MAP3K7 (mitogen-activated protein kinase kinase kinase 7)
- IKBKE (inhibitor of nuclear factor kappa B kinase subunit epsilon)
- ULK3 (unc-51 like kinase 3)
- JAK3 (Janus kinase 3)
- VGFR1
- CDK17 (cyclin dependent kinase 17)
- PKN1 (protein kinase N1)
- DYRK1A (dual specificity tyrosine phosphorylation regulated kinase 1A)
- JAK2 (Janus kinase 2)
- PKN2 (protein kinase N2)
- GAK (cyclin G associated kinase)
- MAP4K2 (mitogen-activated protein kinase kinase kinase kinase 2)
- BMPR2 (bone morphogenetic protein receptor type 2)
- CDK11B (cyclin dependent kinase 11B)
- COQ8A (coenzyme Q8A)
- ACVR1 (activin A receptor type 1)
- EPHA1 (EPH receptor A1)
- CDK16 (cyclin dependent kinase 16)
- HIPK2 (homeodomain interacting protein kinase 2)
- MP2K1
- STK35 (serine/threonine kinase 35)
- TIE1 (tyrosine kinase with immunoglobulin like and EGF like domains 1)
- HIPK3 (homeodomain interacting protein kinase 3)
- PAK4 (p21 (RAC1) activated kinase 4)
- SRPK1 (SRSF protein kinase 1)
- TNIK (TRAF2 and NCK interacting kinase)
- AAK1 (AP2 associated kinase 1)
- TAOK2 (TAO kinase 2)
- FLT3 (fms related receptor tyrosine kinase 3)
- CDK14 (cyclin dependent kinase 14)
- EIF2AK4 (eukaryotic translation initiation factor 2 alpha kinase 4)
- TAOK1 (TAO kinase 1)
- STK10 (serine/threonine kinase 10)
- ULK1 (unc-51 like autophagy activating kinase 1)
- MAPK8 (mitogen-activated protein kinase 8)
- CDK2 (cyclin dependent kinase 2)
- CDKL2 (cyclin dependent kinase like 2)
- HIPK4 (homeodomain interacting protein kinase 4)
- RIPK1 (receptor interacting serine/threonine kinase 1)
- CDKL3 (cyclin dependent kinase like 3)
- TBK1 (TANK binding kinase 1)
- AURKC (aurora kinase C)
- PGFRB
- JAK1 (Janus kinase 1)
- PTK2B (protein tyrosine kinase 2 beta)
- EIF2AK2 (eukaryotic translation initiation factor 2 alpha kinase 2)
- MKNK2 (MAPK interacting serine/threonine kinase 2)
- MP2K5
- BMP2K (BMP2 inducible kinase)
- CLK2 (CDC like kinase 2)
- MAP3K3 (mitogen-activated protein kinase kinase kinase 3)
- MAPK10 (mitogen-activated protein kinase 10)
- CDK7 (cyclin dependent kinase 7)
- MAPK4 (mitogen-activated protein kinase 4)
- MYLK4 (myosin light chain kinase family member 4)
- HIPK1 (homeodomain interacting protein kinase 1)
- MP2K4
- GRK4 (G protein-coupled receptor kinase 4)
- TNK1 (tyrosine kinase non receptor 1)
- PIP5K1A (phosphatidylinositol-4-phosphate 5-kinase type 1 alpha)
- TAOK3 (TAO kinase 3)
- STK17A (serine/threonine kinase 17a)
- SRPK3 (SRSF protein kinase 3)
- PGFRA
- BMPR1B (bone morphogenetic protein receptor type 1B)
- RIOK1 (RIO kinase 1)
- MAP4K4 (mitogen-activated protein kinase kinase kinase kinase 4)
- STK36 (serine/threonine kinase 36)
- CDK9 (cyclin dependent kinase 9)
- MAP3K9 (mitogen-activated protein kinase kinase kinase 9)
- CILK1 (ciliogenesis associated kinase 1)
- MAP3K4 (mitogen-activated protein kinase kinase kinase 4)
- RIOK3 (RIO kinase 3)
- CDK11A (cyclin dependent kinase 11A)
- NEK5 (NIMA related kinase 5)
